Organism: Homo sapiens
Source: Harmonizome dataset GO Biological Process Annotations 2023
Set type: biological process
Association: gene-biological process associations from curated gene annotations
Measurement: association by literature curation

Genes (7):
- AMDHD1 (amidohydrolase domain containing 1)
- CARNMT1 (carnosine N-methyltransferase 1)
- CARNS1 (carnosine synthase 1)
- HAL (histidine ammonia-lyase)
- HDC (histidine decarboxylase)
- HNMT (histamine N-methyltransferase)
- UROC1 (urocanate hydratase 1)

Gene set: histidine catabolic process
The chemical reactions and pathways resulting in the breakdown of histidine, 2-amino-3-(1H-imidazol-4-yl)propanoic acid. (Gene Ontology, GO_0006548)
Link: http://amigo.geneontology.org/amigo/term/GO_0006548
